regulation of monoatomic cation transmembrane transport
Bos taurus, Gene Ontology annotations

Any process that modulates the frequency, rate or extent of cation transmembrane transport.

Identifier: GO:1904062
Parent terms: is a regulation of monoatomic ion transmembrane transport
Regulates: regulates monoatomic cation transmembrane transport
Child terms with annotated genes: regulation of proton transport (1); regulation of iron ion transmembrane transport (1); regulation of zinc ion transmembrane transport (1); regulation of potassium ion transmembrane transport (20); regulation of sodium ion transmembrane transport (20); regulation of calcium ion transmembrane transport (50); negative regulation of cation transmembrane transport (18); positive regulation of cation transmembrane transport (37)
Aspect: biological process
Evidence codes: IEA electronic annotation

Genes annotated directly: involved in, IEA (5):
A0AAA9TJD5, NEDD4, NEDD4L, PRKCE, WNK3

Further genes annotated to more specific terms (91):
FXYD5, PDPK1, LOC112445968, PHB2, ATP1B3, KCNQ1, PLN, TMEM38A, TMEM38B, CXCL11, UCP2, PML, KCNAB2, NPPA, SNCA, OSR1, ATP1B1, MS4A1, KCNIP3, FXYD7, GNB2, MMP9, FYN, SNTA1, CXCL9,
WNK1, KCNS2, CBARP, RYR2, DHRS7C, KCNAB1, RANGRF, CALM2, KCNIP4, P2RX4, GPER1, CACNB3, F2R, SCN5A, SCN1B, F2RL3, STAC, NPSR1, COMMD1, KCNRG, STIM1, FHL1, AFG3L2, CHP1, CAV3,
PSEN2, CACNA2D1, PLCG1, SPG7, UBASH3B, FKBP1A, CXCL10, ANXA6, CAPN3, ANXA5, CD19, AMIGO1, FKBP1B, TRPC1, SLC30A1, KCNG3, FXYD1, ANK2, KCNN4, MCUB, CXCR3, IGF1, DPP6, BPIFA1, CALM,
FXYD2, GRM6, KCNK16, KCNH2, CACNG1, KCNS1, HEPH, FXYD4, CACNG6, LOC783879, FXYD6, EPO, AKAP6, WNK4, PTK2B, A0A3Q1MR28
